alkaline phosphatase activity
Mus musculus, Gene Ontology annotations

Catalysis of the reaction: a phosphate monoester + H2O = an alcohol + phosphate, with an alkaline pH optimum.

Identifier: GO:0004035
Parent terms: is a phosphatase activity
Aspect: molecular function
Evidence codes: IBA biological aspect of ancestor; IDA direct assay; IEA electronic annotation; ISO sequence orthology; ISS sequence or structural similarity

Genes annotated directly (4):
- Alppl2 (alkaline phosphatase, placental-like 2): enables, IDA PMID:2133555; IEA; IBA; ISO
- Akp3 (alkaline phosphatase 3, intestine, not Mn requiring): enables, IEA; ISS; IBA; ISO
- Alpl (alkaline phosphatase, liver/bone/kidney): enables, IDA (occurs in liver) PMID:10787428; IDA PMID:18031938; IDA (occurs in CNS neuron (sensu Vertebrata)) PMID:7533563; IEA; 3 more
- Alpi (alkaline phosphatase, intestinal): enables, IEA; IBA; ISO
